Organism: Homo sapiens
Source: Enrichr library Enrichr Users Contributed Lists 2020
Set type: gene lists contributed by users
Resource: https://maayanlab.cloud/Enrichr

Up-regulated or higher (16):
B2M, CCL2, CFB, DTX3L, ICAM1, IFITM2, IFITM3, IRF1, IRF7, PAPSS2, PMAIP1, PRRG4, S100A3, SYNGR2, TRIB1, TXNIP

Set: Temsirolimus-Down Sars-Cov-2-S7-1
